Organism: Homo sapiens
Source: Human Protein Atlas

Genes (170):
AANAT, ABHD14B, ABHD5, ACAA1, ACAA2, ACAT1, ACAT2, AGPAT1, AGPAT2, AGPAT3, AGPAT4, AGPAT5, ALAS1, ALAS2, ASPG, ASPNAT, ATAT1, ATE1, AWAT1, AWAT2, BAAT, CASD1, CDY1, CDY1B, CDY2A,
CDY2B, CHAT, CIITA, CLOCK, CPT1A, CPT1B, CPT1C, CPT2, CRAT, CREBBP, CROT, DBT, DGAT1, DGAT2, DGAT2L6, DLAT, DLST, ELP3, EP300, ESCO1, ESCO2, F13A1, GCAT, GGT1, GGT5,
GGT6, GGT7, GLYAT, GLYATL1, GLYATL1B, GLYATL2, GLYATL3, GNPAT, GNPNAT1, GPAM, GPAT2, GPAT3, GPAT4, GTF2B, GTF3C4, HADHB, HAT1, HGSNAT, HHAT, KAT2A, KAT2B, KAT5, KAT6A, KAT6B, KAT7,
KAT8, KMT2C, LCAT, LCLAT1, LIPT1, LIPT2, LPCAT1, LPCAT2, LPCAT3, LPCAT4, LPGAT1, LRAT, MBOAT1, MBOAT2, MBOAT4, MBOAT7, MCM3AP, MOGAT1, MOGAT2, MOGAT3, NAA10, NAA11, NAA20, NAA30, NAA40,
NAA50, NAA60, NAA80, NAGS, NAT1, NAT10, NAT14, NAT16, NAT2, NAT8, NAT9, NCOA1, NCOA3, NMT1, NMT2, OSGEP, OSGEPL1, OXSM, PIGW, PLA2G15, PLAAT2, PLAAT5, PNPLA3, PORCN, QPCT,
QPCTL, SAT1, SAT2, SATL1, SCP2, SIRT6, SOAT1, SOAT2, SPTLC1, SPTLC2, SPTLC3, TAF1, TAFAZZIN, TGM1, TGM2, TGM3, TGM4, TGM5, TGM6, TGM7, TMEM68, ZDHHC1, ZDHHC11, ZDHHC11B, ZDHHC12,
ZDHHC13, ZDHHC14, ZDHHC15, ZDHHC16, ZDHHC17, ZDHHC18, ZDHHC19, ZDHHC2, ZDHHC20, ZDHHC21, ZDHHC22, ZDHHC23, ZDHHC24, ZDHHC3, ZDHHC4, ZDHHC5, ZDHHC6, ZDHHC7, ZDHHC8, ZDHHC9

Gene class: Acyltransferase
